Organism: Escherichia coli K-12
Source: Gene Ontology annotations
Aspect: biological process
Evidence codes: IBA biological aspect of ancestor

Genes annotated directly (1):
- hpt: involved in, IBA

Further genes annotated to more specific terms (4):
add, xdhA, xdhB, xdhC

GO term: hypoxanthine metabolic process
The chemical reactions and pathways involving hypoxanthine, 6-hydroxy purine, an intermediate in the degradation of adenylate. Its ribonucleoside is known as inosine and its ribonucleotide as inosinate.
Identifier: GO:0046100
Synonyms: hypoxanthine metabolism
Parent terms: is a purine nucleobase metabolic process
Child terms with annotated genes: hypoxanthine catabolic process (3); hypoxanthine biosynthetic process (1)
